Set: increased vasodilation
Species: Mus musculus (genes given as human orthologs)
Database: Harmonizome dataset MPO Gene-Phenotype Associations
Description: greater than the expected or normal widening of the lumen of the blood vessels (Mammalian Phenotype Ontology, MP_0005590)
Link: http://www.informatics.jax.org/searches/Phat.cgi?id=MP:0005590
Set type: phenotype
Association: gene-phenotype associations from phenotyping studies of knockout mice
Measurement: association by various assays depending on phenotype

Genes (17):
ACVRL1, AGXT2, BCAR1, CAV1, CCL13, CHRD, CRK, ESR2, GPSM1, NOS3, PLOD3, POMT1, PSEN1, PTGDR, PTGER3, SHC1, SMTNL1
